Organism: Canis lupus familiaris
Source: Gene Ontology annotations
Aspect: biological process
Evidence codes: IEA electronic annotation

Genes annotated directly (1):
- BMP4 (bone morphogenetic protein 4): involved in, IEA

GO term: intermediate mesodermal cell differentiation
The process in which a relatively unspecialized cell acquires specialized features of an intermediate mesoderm cell.
Identifier: GO:0048392
Synonyms: intermediate mesoderm cell differentiation
Parent terms: is a mesodermal cell differentiation; part of intermediate mesoderm formation
